Organism: Homo sapiens
Source: miEAA, miRTarBase mature

microRNAs (4):
hsa-miR-4536-5p, hsa-miR-3133, hsa-miR-150-3p, hsa-miR-186-5p

microRNA set: CENPCP1
